# positive regulation of cell cycle (GO:0045787)

Organism: Rattus norvegicus
Source: miEAA, GO Annotations mature

microRNAs (1):
- rno-miR-26b-5p
